Organism: Mus musculus
Source: Gene Ontology annotations
Aspect: molecular function
Evidence codes: IBA biological aspect of ancestor; IDA direct assay; IEA electronic annotation; IMP mutant phenotype; ISO sequence orthology; ISS sequence or structural similarity

Genes annotated directly (17):
- Gabra1 (gamma-aminobutyric acid type A receptor subunit alpha 1): contributes to, IDA PMID:27129275; ISO | enables, ISO; IEA
- Gabra2 (gamma-aminobutyric acid type A receptor subunit alpha 2): enables, IEA
- Gabra3 (gamma-aminobutyric acid type A receptor subunit alpha 3): enables, ISS; ISO; IEA
- Gabra5 (gamma-aminobutyric acid type A receptor subunit alpha 5): enables, IMP PMID:14993607; ISS; ISO; IEA
- Gabra6 (gamma-aminobutyric acid type A receptor subunit alpha 6): contributes to, ISO
- Gabrb1 (gamma-aminobutyric acid type A receptor subunit beta 1): contributes to, IBA | enables, ISS; IEA; ISO
- Gabrb2 (gamma-aminobutyric acid type A receptor subunit beta 2): contributes to, IDA PMID:27129275; IBA; IEA; ISO
- Gabrb3 (GABRB3, gamma-aminobutyric acid type A receptor subunit beta 3): contributes to, IDA PMID:27129275; IBA | enables, IMP PMID:9108119; ISS; ISO; IEA
- Gabrd (gamma-aminobutyric acid (GABA) A receptor, subunit delta): contributes to, IBA
- Gabre (gamma-aminobutyric acid (GABA) A receptor, subunit epsilon): enables, ISO
- Gabrg2 (gamma-aminobutyric acid type A receptor, subunit gamma 2): contributes to, IDA PMID:27129275; IEA; ISO | enables, ISO
- Gabrg3 (gamma-aminobutyric acid type A receptor, subunit gamma 3): enables, ISS; ISO; IEA
- Gabrp (gamma-aminobutyric acid type A receptor subunit pi): contributes to, IBA | enables, ISS; ISO; IEA
- Gabrq (gamma-aminobutyric acid type A receptor subunit theta): contributes to, IBA | enables, ISS; IEA; ISO
- Gabrr1 (gamma-aminobutyric acid type A receptor subunit rho 1): contributes to, IBA | enables, ISS; ISO; IEA
- Gabrr2 (gamma-aminobutyric acid type A receptor subunit rho 2): contributes to, IBA | enables, ISS; ISO; IEA
- Gabrr3 (gamma-aminobutyric acid type A receptor subunit rho 3): enables, ISO

GO term: GABA-gated chloride ion channel activity
Enables the transmembrane transfer of a chloride ion by a channel that opens when GABA has been bound by the channel complex or one of its constituent parts.
Identifier: GO:0022851
Parent terms: is a chloride channel activity; is a transmitter-gated monoatomic ion channel activity; is a ligand-gated monoatomic anion channel activity
